PD081725
Homo sapiens, Probes & Drugs

Targets (5):
- KDR (kinase insert domain receptor): biochemical pActivity 9.43
- AURKA (aurora kinase A): biochemical pActivity 5.36
- MET (MET proto-oncogene, receptor tyrosine kinase): biochemical pActivity 4.7
- AURKB (aurora kinase B): biochemical pActivity 6.73
- TEK (TEK receptor tyrosine kinase): biochemical pActivity 5.75
